Organism: Homo sapiens
Source: Enrichr library DisGeNET
Set type: genes associated with a disease
Resource: https://www.disgenet.org

Genes (9):
RYR1 DYSF ACTA1 LIMS2 COL6A2 PLEC AIFM1 TCAP LAMA2

Gene list: Increased connective tissue
